early-onset ataxia with oculomotor apraxia and hypoalbuminemia
Rattus norvegicus, Rat Genome Database disease ontology annotations

An autosomal recessive cerebellar ataxia that is characterized by progressive cerebellar ataxia including oculomotor apraxia, severe neuropathy and hypoalbuminemia, has material basis in autosomal recessive inheritance of mutation in the APTX gene.

Identifier: DOID:0050754
Synonyms: adult-onset ataxia with oculomotor apraxia; AOA; AOA1; ataxia-oculomotor apraxia 1; ataxia-oculomotor apraxia syndrome; Ataxia-telangiectasia-like syndrome
Parent terms: is a autosomal recessive cerebellar ataxia; is a apraxia; is a Hypoalbuminemia
Evidence codes: ISO sequence orthology

Genes annotated directly (3):
- Aptx (aprataxin): ISO from CTD; ISO from OMIM; ISO from ClinVar PMID:12196655; 2 more | susceptibility, ISO PMID:12196655
- Pnkp (polynucleotide kinase 3'-phosphatase): ISO from ClinVar PMID:16199547
- Setx (senataxin): ISO from ClinVar PMID:32488064
